Organism: Homo sapiens
Source: Rat Genome Database disease ontology annotations
Evidence codes: IAGP association of genotype and phenotype

Genes annotated directly (1):
- FEZF1 (FEZ family zinc finger 1): IAGP from ClinVar; IAGP from OMIM; IAGP from ClinVar PMID:25741868; 1 more

Disease: hypogonadotropic hypogonadism 22 with or without anosmia
A hypogonadotropic hypogonadism that has material basis in homozygous mutation in the FEZF1 gene on chromosome 7q31.
Identifier: DOID:0090081
Synonyms: FEZF1-RELATED CONDITION; HH22
Parent terms: is a autosomal recessive disease; is a hypogonadotropic hypogonadism; is a Olfaction Disorders
